Organism: Homo sapiens
Source: miEAA, miRTarBase mature

microRNAs (1):
hsa-miR-98-5p

microRNA set: CLP1
